Organism: Canis lupus familiaris
Source: Gene Ontology annotations
Aspect: biological process
Evidence codes: IBA biological aspect of ancestor; IEA electronic annotation

Genes annotated directly (1):
- NPS (neuropeptide S): involved in, IBA; IEA

Further genes annotated to more specific terms (1):
GBA1

GO term: positive regulation of action potential
Any process that activates or increases the frequency, rate or extent of action potential creation, propagation or termination. This typically occurs via modulation of the activity or expression of voltage-gated ion channels.
Identifier: GO:0045760
Synonyms: up regulation of action potential; up-regulation of action potential; upregulation of action potential
Parent terms: is a positive regulation of biological process; is a regulation of action potential
Regulates: positively regulates action potential
Child terms with annotated genes: positive regulation of neuronal action potential (1)
